17545589-Table2
Homo sapiens, Harmonizome dataset GeneSigDB Published Gene Signatures

Study: PMID:17545589
Link: http://genesigdb.org/genesigdb/signaturedetail.jsp?signatureId=17545589-Table2
Set type: PubMedID
Association: gene-PubMedID associations by PubMedID of publication reporting gene signature
Measurement: association by data aggregation

Genes (66):
- ABAT (4-aminobutyrate aminotransferase)
- ACAT2 (acetyl-CoA acetyltransferase 2)
- ACCS (1-aminocyclopropane-1-carboxylate synthase homolog (inactive))
- ACP2 (acid phosphatase 2, lysosomal)
- ACP3 (acid phosphatase 3)
- AKAP7 (A-kinase anchoring protein 7)
- ANPEP (alanyl aminopeptidase, membrane)
- ANXA3 (annexin A3)
- ARSD (arylsulfatase D)
- ASTN2 (astrotactin 2)
- ATF3 (activating transcription factor 3)
- ATP2C2 (ATPase secretory pathway Ca2+ transporting 2)
- BCAS3 (BCAS3 microtubule associated cell migration factor)
- C1orf115 (chromosome 1 open reading frame 115)
- C2 (complement C2)
- CBFA2T3 (CBFA2/RUNX1 partner transcriptional co-repressor 3)
- CCN1 (cellular communication network factor 1)
- CD44 (CD44 molecule (IN blood group))
- CRYM (crystallin mu)
- CTSH (cathepsin H)
- CUX2 (cut like homeobox 2)
- CYP27A1 (cytochrome P450 family 27 subfamily A member 1)
- DEF6 (DEF6 guanine nucleotide exchange factor)
- DOCK5 (dedicator of cytokinesis 5)
- DUSP1 (dual specificity phosphatase 1)
- EGR1 (early growth response 1)
- EPHX2 (epoxide hydrolase 2)
- FOS (Fos proto-oncogene, AP-1 transcription factor subunit)
- GJB1 (gap junction protein beta 1)
- GLB1L2 (galactosidase beta 1 like 2)
- GMIP (GEM interacting protein)
- HLA-A (major histocompatibility complex, class I, A)
- IER2 (immediate early response 2)
- IQGAP2 (IQ motif containing GTPase activating protein 2)
- JAM3 (junctional adhesion molecule 3)
- JUN (Jun proto-oncogene, AP-1 transcription factor subunit)
- JUNB (JunB proto-oncogene, AP-1 transcription factor subunit)
- LCP1 (lymphocyte cytosolic protein 1)
- LDLR (low density lipoprotein receptor)
- LGALS3 (galectin 3)
- LPAR6 (lysophosphatidic acid receptor 6)
- MPPED2 (metallophosphoesterase domain containing 2)
- MSMB (microseminoprotein beta)
- MT1H (metallothionein 1H)
- MT1M (metallothionein 1M)
- MYBPC1 (myosin binding protein C1)
- NBL1 (NBL1, DAN family BMP antagonist)
- NR4A1 (nuclear receptor subfamily 4 group A member 1)
- NUCB1 (nucleobindin 1)
- PASK (PAS domain containing serine/threonine kinase)
- PCCA (propionyl-CoA carboxylase subunit alpha)
- PYGB (glycogen phosphorylase B)
- SERPINA1 (serpin family A member 1)
- SH3BGRL2 (SH3 domain binding glutamate rich protein like 2)
- SLC9A9 (solute carrier family 9 member A9)
- SNAP91 (synaptosome associated protein 91)
- SPRY2 (sprouty RTK signaling antagonist 2)
- SSU72 (SSU72 homolog, RNA polymerase II CTD phosphatase)
- ST6GALNAC1 (ST6 N-acetylgalactosaminide alpha-2,6-sialyltransferase 1)
- TFCP2L1 (transcription factor CP2 like 1)
- THYN1 (thymocyte nuclear protein 1)
- TRPM8 (transient receptor potential cation channel subfamily M member 8)
- VIPR1 (vasoactive intestinal peptide receptor 1)
- XBP1 (X-box binding protein 1)
- ZFP36 (ZFP36 zinc finger CCCH-type)
- ZNF827 (zinc finger protein 827)
